Compound: RIFAMPIN
Species: Homo sapiens
Database: Probes & Drugs

Targets (64):
- ABCB11 (ATP binding cassette subfamily B member 11): biochemical pActivity 4.73; cellular pActivity 4.78
- ABCC2 (ATP binding cassette subfamily C member 2): cellular pActivity 4.28
- ABCC3 (ATP binding cassette subfamily C member 3): cellular pActivity 4.16
- ABCC4 (ATP binding cassette subfamily C member 4 (PEL blood group)): cellular pActivity 4.38
- ABCG2 (ATP binding cassette subfamily G member 2 (JR blood group)): biochemical pActivity 4.25
- ADORA1 (adenosine A1 receptor): biochemical pActivity 4.73
- ADORA2A (adenosine A2a receptor): biochemical pActivity 4.89
- ADORA3 (adenosine A3 receptor): biochemical pActivity 4.57
- ADRA1A (adrenoceptor alpha 1A): biochemical pActivity 5.63
- ADRA2B (adrenoceptor alpha 2B): biochemical pActivity 4.92
- ADRA2C (adrenoceptor alpha 2C): biochemical pActivity 4.96
- ADRB1 (adrenoceptor beta 1): biochemical pActivity 4.55
- ADRB2 (adrenoceptor beta 2): biochemical pActivity 4.54
- ADRB3 (adrenoceptor beta 3): biochemical pActivity 4.49
- AGTR1 (angiotensin II receptor type 1): biochemical pActivity 4.71
- ALB (albumin): biochemical pActivity 4.92
- ALDH1A1 (aldehyde dehydrogenase 1 family member A1): biochemical pActivity 4.4
- ALOX15 (arachidonate 15-lipoxygenase): biochemical pActivity 4.5
- AMPC: biochemical pActivity 6.15
- AVPR1A (arginine vasopressin receptor 1A): biochemical pActivity 4.57
- AVPR2 (arginine vasopressin receptor 2): biochemical pActivity 4.52
- BDKRB1 (bradykinin receptor B1): biochemical pActivity 4.85
- BDKRB2 (bradykinin receptor B2): biochemical pActivity 4.73
- CASP1 (caspase 1): biochemical pActivity 5.08
- CCKAR (cholecystokinin A receptor): biochemical pActivity 4.77
- CHRM1 (cholinergic receptor muscarinic 1): biochemical pActivity 5.15
- CHRM3 (cholinergic receptor muscarinic 3): biochemical pActivity 5.0
- CHRNA4 (cholinergic receptor nicotinic alpha 4 subunit): biochemical pActivity 4.66
- CYP2B6 (cytochrome P450 family 2 subfamily B member 6): cellular pActivity 5.89
- CYP51A1 (cytochrome P450 family 51 subfamily A member 1): cellular pActivity 4.52
- DRD2 (dopamine receptor D2): biochemical pActivity 5.04
- DRD3 (dopamine receptor D3): biochemical pActivity 4.96
- GSTO1 (glutathione S-transferase omega 1): biochemical pActivity 4.12
- HRH1 (histamine receptor H1): biochemical pActivity 5.06
- HRH3 (histamine receptor H3): biochemical pActivity 4.6
- HTR2C (5-hydroxytryptamine receptor 2C): biochemical pActivity 4.92
- HTR3A (5-hydroxytryptamine receptor 3A): biochemical pActivity 5.28
- INHA (inhibin subunit alpha): biochemical pActivity 7.52
- MAPT (microtubule associated protein tau): biochemical pActivity 4.5
- NPY1R (neuropeptide Y receptor Y1): biochemical pActivity 4.65
- NPY2R (neuropeptide Y receptor Y2): biochemical pActivity 4.67
- NR1I2 (nuclear receptor subfamily 1 group I member 2): agonist; biochemical pActivity 5.75; cellular pActivity 5.85
- OPRD1 (opioid receptor delta 1): biochemical pActivity 4.77
- OPRM1 (opioid receptor mu 1): biochemical pActivity 5.1
- PDE3A (phosphodiesterase 3A): biochemical pActivity 4.74
- PDE4D (phosphodiesterase 4D): biochemical pActivity 4.89
- PTGS2 (prostaglandin-endoperoxide synthase 2): biochemical pActivity 5.19
- RPOA: inhibitor; drug target
- RPOB: inhibitor; drug target
- RPOC: inhibitor; drug target
- RPOZ: inhibitor; drug target
- SLC29A1 (solute carrier family 29 member 1 (Augustine blood group)): biochemical pActivity 4.91
- SLC6A2 (solute carrier family 6 member 2): biochemical pActivity 4.7
- SLC6A3 (solute carrier family 6 member 3): biochemical pActivity 4.7
- SLC6A4 (solute carrier family 6 member 4): biochemical pActivity 4.82
- SLCO1A1: cellular pActivity 4.74
- SLCO1A2 (solute carrier organic anion transporter family member 1A2): inhibitor; biochemical pActivity 4.29; cellular pActivity 4.29
- SLCO1A4: cellular pActivity 5.84
- SLCO1B1 (solute carrier organic anion transporter family member 1B1): inhibitor; biochemical pActivity 5.96; cellular pActivity 5.79
- SLCO1B3 (solute carrier organic anion transporter family member 1B3): inhibitor; biochemical pActivity 5.8; cellular pActivity 5.82
- SLCO2B1 (solute carrier organic anion transporter family member 2B1): cellular pActivity 4.2
- SNCA (synuclein alpha): biochemical pActivity 5.15; cellular pActivity 4.33
- TBXA2R (thromboxane A2 receptor): biochemical pActivity 4.76
- TSHR (thyroid stimulating hormone receptor): biochemical pActivity 4.6
